# pharyngeal region

Organism: Mus musculus
Source: Alliance of Genome Resources curated wild-type expression
Aspect: anatomical structure

Genes expressed here (7):
- Foxe1 (forkhead box E1): (TS14, RNA in situ) PMID:9214635
- Twsg1 (twisted gastrulation BMP signaling modulator 1): (TS14, RNA in situ) PMID:11420619
- Plet1 (placenta expressed transcript 1): (TS14, RNA in situ) PMID:17576135
- Tle4 (transducin-like enhancer of split 4): (TS14, RNA in situ) PMID:8892234
- Tlx1 (T cell leukemia, homeobox 1): (TS14, RNA in situ) PMID:7908826
- Twist1 (twist basic helix-loop-helix transcription factor 1): (TS14, RNA in situ) PMID:7547472
- Nkx2-1 (NK2 homeobox 1): (TS14, RNA in situ) PMID:12141427

Further genes annotated to more specific terms (5):
Foxa2, Pitx1, Prdm1, Sgk1, Shh

Identifier: EMAPA:16549
Parent terms: part of foregut
Child terms with annotated genes: pharyngeal region mesenchyme (1); pharyngeal region epithelium (4); pharyngeal region vascular element (1)
